Organism: Saccharomyces cerevisiae
Source: YeastEnrichr library PPI Hubs BioGRID 2018
Set type: interaction partners of the named gene

Genes (59):
- CCR4 (CCR4-NOT core exoribonuclease subunit CCR4)
- PUS7 (pseudouridine synthase PUS7)
- DHH1 (DExD/H-box ATP-dependent RNA helicase DHH1)
- MRP51 (mitochondrial 37S ribosomal protein bS1m MRP51)
- RSM7 (mitochondrial 37S ribosomal protein uS7m RSM7)
- PAP2 (non-canonical poly(A) polymerase PAP2)
- MRPS18 (mitochondrial 37S ribosomal protein uS11m MRPS18)
- ECM16 (ATP-dependent RNA helicase ECM16)
- UBP10 (ubiquitin-specific protease UBP10)
- YJR096W (aldo-keto reductase superfamily protein)
- SSA1 (Hsp70 family ATPase SSA1)
- EHD3 (mitochondrial 37S ribosomal protein mS47 EHD3)
- NAB2 (mRNA-binding protein NAB2)
- UTP22 (rRNA-processing protein UTP22)
- MRP21 (mitochondrial 37S ribosomal protein bS21m MRP21)
- MRP4 (mitochondrial 37S ribosomal protein uS2m MRP4)
- RSM22 (tRNA methyltransferase RSM22)
- RSM24 (mitochondrial 37S ribosomal protein mS35 RSM24)
- IRR1 (cohesin subunit IRR1)
- RSM25 (mitochondrial 37S ribosomal protein mS23 RSM25)
- MRPS16 (mitochondrial 37S ribosomal protein bS16m MRPS16)
- MRP17 (mitochondrial 37S ribosomal protein bS6m MRP17)
- RSM10 (mitochondrial 37S ribosomal protein uS10m RSM10)
- MRP10 (mitochondrial 37S ribosomal protein mS37 MRP10)
- FYV4 (mitochondrial 37S ribosomal protein mS41 FYV4)
- PET123 (mitochondrial 37S ribosomal protein mS26 PET123)
- SSC1 (Hsp70 family ATPase SSC1)
- SSB2 (Hsp70 family ATPase SSB2)
- RSM19 (mitochondrial 37S ribosomal protein uS19m RSM19)
- RCM1 (rRNA (cytosine-C5-)-methyltransferase RCM1)
- MRPS28 (mitochondrial 37S ribosomal protein uS15m MRPS28)
- MRPS35 (mitochondrial 37S ribosomal protein mS45 MRPS35)
- PSD2 (phosphatidylserine decarboxylase 2)
- DED1 (DEAD-box ATP-dependent RNA helicase DED1)
- PRP31 (U4/U6-U5 snRNP complex subunit PRP31)
- BEM2 (GTPase-activating protein BEM2)
- RSM18 (mitochondrial 37S ribosomal protein bS18m RSM18)
- MDM38 (ribosome-binding protein MDM38)
- PUF3 (mRNA-binding protein PUF3)
- YDR124W (uncharacterized protein)
- GEP3 (Gep3p)
- UTP20 (Utp20p)
- MMS22 (Mms22p)
- MRP1 (mitochondrial 37S ribosomal protein mS43 MRP1)
- RSM27 (mitochondrial 37S ribosomal protein mS33 RSM27)
- CCM1 (Ccm1p)
- MRPS12 (mitochondrial 37S ribosomal protein uS12m MRPS12)
- RSM23 (mitochondrial 37S ribosomal protein mS29 RSM23)
- RSM26 (mitochondrial 37S ribosomal protein mS42 RSM26)
- NAM9 (mitochondrial 37S ribosomal protein uS4m NAM9)
- ATG2 (Atg2p)
- MRPS9 (mitochondrial 37S ribosomal protein uS9m MRPS9)
- YLH47 (Ylh47p)
- ORC1 (origin recognition complex subunit 1)
- MRP13 (mitochondrial 37S ribosomal protein mS44 MRP13)
- TIF4631 (translation initiation factor eIF4G)
- HSP82 (Hsp90 family chaperone HSP82)
- RIX1 (Rix1p)
- MAM3 (Mam3p)

Gene list: MRPS5
